Organism: Xenopus laevis
Source: Gene Ontology annotations
Aspect: biological process
Evidence codes: IEA electronic annotation

Genes annotated directly (3):
- cbs.L (cystathionine-beta-synthase L homeolog): acts upstream of or within, IEA
- cbs.S (cystathionine-beta-synthase S homeolog): acts upstream of or within, IEA
- cth.L (cystathionine gamma-lyase L homeolog): acts upstream of or within, IEA

GO term: L-cysteine biosynthetic process
The chemical reactions and pathways resulting in the formation of L-cysteine, 2-amino-3-mercaptopropanoic acid.
Identifier: GO:0019344
Synonyms: cysteine anabolism; cysteine biosynthesis; cysteine formation; cysteine synthesis
Parent terms: is a sulfur amino acid biosynthetic process; is a serine family amino acid biosynthetic process; is a proteinogenic amino acid biosynthetic process
